Gene set: Anorectal atresia
Species: Homo sapiens
Database: Enrichr library Rare Diseases AutoRIF Gene Lists
Set type: genes associated with a disease
Resource: https://amp.pharm.mssm.edu/geneshot/

Genes (201):
ACD, ACE, ACVRL1, AGA, ASPA, ATP6V1E1, ATP6V1E2, AVIL, AXIN2, BAD, BAX, BCL2, BCR, BMP2, BMP4, BMP7, BMPR1A, C2, CAPN10, CAPS, CASP3, CBLIF, CDX1, CDX2, CDX4,
CECR2, CFI, CHAT, CHD7, CIC, CILK1, COIL, COL4A1, COL4A2, CYP11A1, CYP26A1, DACT1, DBP, DKK1, DKK4, DLX5, DLX6, DOLK, DST, EBF2, EDN3, EDNRB, EFNB2, EFS, ELAVL4,
EPHB2, EPHB3, EPPK1, ESD, F2, F3, FANCB, FES, FGD2, FGF10, FGF8, FGFR2, FOXD3, FOXD4, FOXF1, FRAS1, FREM1, FREM2, FYN, GAL, GALE, GAN, GATA4, GDF11, GDNF,
GFAP, GLI2, GLI3, GPI, GPR35, HMGA2, HOXA13, HOXD12, HOXD13, HP, IAPP, ITCH, JAG2, KCNJ12, KDM6A, KIT, KMT2D, KY, LGR5, LHFPL5, LPP, LSR, MAG, MAK, MAL,
MARCO, MBP, MCC, MCU, MDK, MECP2, MKKS, MNX1, MSN, MSX2, MTHFR, MYC, MYH14, MYOD1, MYOG, NDRG1, NEUROD2, NGB, NKX2-5, NOS1, NOTCH1, NSF, NUCLEOLIN, PALM, PAM,
PARP10, PAX7, PCNA, PCSK5, PDGFRA, PGAP2, PGP, PIGA, PIGN, PIGO, PIGV, PKD2, PKHD1, PLEC, POLE, POLK, PREP, PRKN, PRPH, PSAP, PTEN, PTER, PTF1A, PTS, RAN,
RARA, RARS1, RECK, REN, RET, RHO, RHOA, ROCK1, SACS, SALL1, SARAF, SCARB1, SCT, SHH, SLC25A18, SLIT3, SMAD1, SMS, SOX10, SOX2, SPATA17, SPR, SRD5A2, SRI, SRPK1,
SRY, STAM, STAR, STAT3, SYP, TANK, TAOK1, TBL1XR1, TBX22, TCF4, TEF, TF, TLE5, TP63, TRAP1, TRO, UCHL1, USF1, VIP, VWF, WIF1, WNT11, WNT3A, WNT5A, ZIC3,
ZNF827
